Factor: xnd-1 (X chromosome NonDisjunction factor)
Species: Caenorhabditis elegans
Database: GTRD 18.06
Method: at least one ChIP-seq meta-cluster of the factor in the promoter, -1000 to +100 bp from the transcription start site

Bound genes (1404):
cap-2, rpl-24, sre-23, C54E4.10, cyc-1, ubh-4, W01D2.3, istr-1, apb-1, W03C9.5, rsu-1, mtr-4, D2045.5, F44E2.10, rpl-12, larp-1, cosa-1, nemp-1, bath-44, spe-48, nkcc-1, romo-1, npp-20, gfat-2, B0001.7,
F02E9.7, C08D8.6, hpr-17, puf-11, rde-11, htz-1, dhhc-4, rsp-7, C13B4.1, Y65A5A.2, F29B9.11, spe-39, hach-1, T13F2.6, Y39B6A.43, F19B10.10, orc-5, sms-1, tra-1, klp-18, Y75B12B.12, F54D8.7, C04B4.2, CD4.17, znf-706,
F01G4.4, slc-25A32, tdc-1, afmd-2, mrpr-1, klp-16, F15D3.t1, D2096.7, ubxn-2, uba-1, pgm-1, larp-5, Y50D4C.8, acin-1, emc-2, deps-1, lig-1, scpr-1, taf-12, lin-8, bath-41, F54C9.17, rsy-1, pcrg-1, rpl-21,
ngat-1, F35D11.12, ltah-1.1, ncap-1, ufd-3, grif-1, Y37H2A.12, rpn-6.1, sgo-1, ced-9, Y39B6A.42, eif-3.C, cogc-2, hop-1, ZK829.7, T07C4.3, copd-1, D1007.20, dgtr-1, F25B4.4, C49A9.10, rbc-2, H05C05.1, cids-2, F42H10.6,
R12C12.6, anr-38, Y62F5A.15, pus-1, cyb-2.1, egg-4, cpar-1, T04A8.17, cnt-1, 21ur-13616, Y67H2A.10, his-64, C29E4.13, C16D9.10, rec-1, T03F6.3, hel-1, F32E10.10, Y17G9B.5, spd-1, aka-1, bed-1, Y54G2A.21, C05B10.18, srpa-68,
F13D12.5, acs-13, lgg-3, C51F7.3, M04F3.2, Y62F5A.16, Y54G2A.12, spo-11, pmp-3, rocf-1, tofu-6, M117.3, tbcc-1, pyp-1, aspm-1, K08H10.11, set-17, B0286.1, H05L14.2, Y48G1BM.8, mir-353, C17F4.2, hus-1, egg-3, rnh-1.2,
mec-6, T12G3.4, mip-1, crh-1, T10B9.12, icd-1, F53C11.5, act-1, fbxa-215, chc-1, Y69A2AR.18, swsn-3, maph-1.3, pid-5, tkt-1, K07A1.13, R05G9.3, Y75B12B.16, toca-2, iscu-1, fkb-7, EEED8.3, ubxn-3, gfat-1, F01D5.12,
rab-18, cpg-4, clpp-1, vha-8, T05F1.2, T02E1.9, hcp-4, linc-74, snpc-1.4, F14D7.9, lin-53, F57B9.1, eef-1A.1, Y67H2A.2, W04D2.7, msh-5, rps-19, F54A3.6, rab-5, zyg-9, R148.4, F59A3.2, Y60A3A.19, cin-4, F32D1.7,
pcn-1, F09G2.1, cpg-2, nstp-10, coa-5, dlc-1, T04D3.t2, Y54E2A.8, mex-5, ceh-100, Y48B6A.16, C14B9.15, prdx-2, memi-3, ndua-8, nep-26, F32D8.13, unc-101, smo-1, C13G5.2, pycr-4, cpg-1, T06D8.11, egg-6, slc-25A42,
mtcu-2, atg-4.1, klp-7, algn-5, Y52E8A.2, Y39B6A.37, C18E9.5, polk-1, F32A11.1, C24G6.8, ani-3, R10E11.9, attf-6, scc-1, par-3, mcm-7, cdc-37, mir-37, T01C3.3, sip-1, mig-22, snpc-3.2, C46A5.6, lbp-9, gln-6,
T23F1.t1, sco-1, pgk-1, ZK973.1, btb-20, spn-4, apd-3, Y51H4A.940, fcd-2, R12C12.13, T19H12.2, znf-236, C34C12.8, aqp-12, smy-3, Y57G11C.35, npp-3, F26E4.14, F48A11.4, lin-5, K10D2.5, snr-3, H14A12.3, puf-7, nmat-2,
psf-3, cdk-1, F26D11.1, B0511.12, let-630, C55B7.11, F54D5.9, F37A4.1, R148.3, fbxa-111, T06D8.9, tbc-20, C18F3.9, npp-7, par-2, K09D9.12, ppfr-1, T04C12.18, vps-18, pqn-71, Y55F3AR.2, hrde-1, ekl-7, aldo-2, tomm-20,
aars-2, F22B3.19, rme-2, kel-3, tbb-1, rnr-1, mcm-4, rfc-4, T19E7.22, C33B4.4, tim-1, C16A11.5, ZK593.13, W04C9.2, acdh-13, reps-1, ztf-3, lab-1, rps-23, ZK970.11, T06D8.13, ZK1307.8, rib-2, nhr-191, Y53F4B.11,
T01H3.7, plrg-1, wdfy-2, hrpu-1, vps-32.1, gldi-5, dnpp-1, gyg-2, Y53C12A.11, pgm-3, rga-3, tag-335, slc-36.1, C09H10.20, F44E7.17, rpr-1, F27D4.7, gtf-2H3, srh-16, B0228.7, Y48C3A.20, rfc-1, rpn-9, rpb-7, hecw-1,
cyb-1, nrde-2, wip-1, F54C9.16, str-138, act-2, ima-2, algn-13, mir-5549, C45G9.11, M03C11.3, Y55F3BR.18, Y75B12B.1, ZK792.7, ego-1, rpl-41.2, ccdc-12, lmd-1, K06B9.2, Y41D4B.4, R31.6, eef-1B.1, mip-2, pch-2, ccar-1,
cyb-2.2, pgam-5, Y32G9A.2, F10C1.16, ZK524.4, Y50D4A.1, rpn-3, C10C6.13, inx-14, ufd-2, 21ur-6792, Y75B12B.11, mir-35, W01A8.2, ZC308.4, F21F3.7, sahd-1, ints-4, rpn-6.2, cey-2, Y49E10.21, Y37E3.20, far-4, nduf-2.2, Y48G1C.8,
fipp-1, C23G10.7, hsp-6, T10B5.3, ZK994.7, W08E12.7, haf-2, Y71H2B.12, F10C1.t1, DY3.10, svh-1, rpl-7A, R119.1, sygl-1, EEED8.14, gmpr-1, chkr-2, tasp-1, puf-10, nmad-1, Y39A1A.22, cox-6A, mir-38, prp-40, toe-2,
21ur-11151, cki-2, Y52E8A.1, cct-5, cpna-3, C30C11.14, plk-1, daf-18, arid-1, rpl-38, rmd-2, F56F11.4, sqd-1, F43G6.3, F55D12.5, tag-340, sly-1, spcs-2, nhr-47, Y53G8B.3, F38B7.13, W02D9.4, iff-1, C25D7.18, hpo-18,
F56C11.5, prde-1, rpl-15, lrpr-1, Y111B2A.12, chs-1, F43G6.10, K11H12.8, haf-3, F42C5.12, linc-8, gbas-1, dad-1, C27F2.10, lipl-7, xpa-1, F56C11.3, kin-35, F42H10.16, Y110A7A.15, hpr-9, lipt-1, wapl-1, F54E7.11, F18A11.6,
ppk-2, gcc-2, W04C9.6, nduf-7, F33D11.13, evl-14, mev-1, lip-1, pif-1, fbxc-50, hxk-3, cyn-10, ndx-6, spgt-1, pnc-1, C47G2.6, hrpk-2, nra-2, C07H6.2, E01B7.2, pygl-1, mrck-1, hil-4, mcm-3, fbxa-90,
T20G5.9, T23F1.9, mir-41, T12G3.9, C29A12.1, C01F6.15, R04F11.5, C29G2.2, C37H5.16, Y43F8C.22, metl-1, C47G2.4, T10B9.11, mrpl-11, fipr-17, nipa-1, sec-61.B, mdt-19, wbp-4, nssp-7, eef-2, 21ur-11631, K07C10.6, znfx-1, Y32G9A.13,
Y94H6A.3, E02C12.12, hsp-110, ZK265.11, F33E11.2, rabn-5, Y54G2A.73, skih-2, cfim-1, fli-1, ZK994.t2, app-1, C56C10.14, puf-5, coh-3, D2089.8, R10D12.13, hcp-3, dkc-1, nud-1, cyk-7, ubr-5, catp-6, jtr-1, rpoa-2,
F52C9.t1, rpb-12, mzt-1, egg-1, vps-72, Y69A2AR.39, sls-2.9, hsp-90, trpp-5, C16A11.2, dnj-20, rpn-2, Y62F5A.12, C30H6.9, mcm-6, cash-1, T07F8.4, pqn-21, F26F4.14, cdc-48.1, lhgd-1, mfsd-13.1, daf-2, nop-1, C17E7.4,
W06B4.1, C06A6.4, snpc-3.4, C26C6.14, 21ur-3995, prp-19, imb-2, ect-2, emc-1, F44E7.4, Y45F3A.1, pas-6, F48A11.7, Y54G9A.15, F44E2.9, rgs-5, snpc-3.1, T20B12.3, C25G4.3, mel-28, otub-2, C24G6.10, crld-1, F37A4.2, F54D5.22,
C48B4.7, mir-39, 21ur-14078, 21ur-13808, npp-21, dnj-9, eelo-2, rsl-24D1, Y73B6BL.45, F55A11.1, rod-1, simr-1, sar-1, C37H5.15, R02F2.4, jmjd-4, rab-30, R31.2, clh-5, F58G1.2, Y75B8A.49, dnj-8, C06A1.9, rnp-8, T23F11.7,
mir-4932, fbxa-108, hcp-1, dot-1.1, F14H3.4, Y54G9A.7, H21P03.5, mrpl-28, Y41E3.8, exc-14, B0001.10, mir-36, R74.8, F11A10.9, oma-2, ubc-7, pop-1, F26E4.16, F54D5.2, epc-1, snpc-3.3, Y48C3A.25, sls-2.8, rme-1, Y50D4A.5,
tre-1, 21ur-10180, mrpl-12, C27F2.9, CC8.2, gcy-35, gln-5, rpoa-1, hsr-9, ZK1236.1, hyls-1, otub-1, maph-1.2, epg-6, ubxn-1, F54E7.10, C17H12.2, his-68, spe-15, daf-10, hxk-1, R03D7.2, hgap-1, snu-13, top-2,
T12C9.7, ZC581.14, uvs-1, aakg-1, nhr-142, Y43F8C.13, Y53F4B.19, slfl-3, B0303.4, Y41E3.464, skpt-1, C39E9.12, C05C10.7, F35G12.7, rbr-2, K07D4.2, LLC1.120, ruvb-1, trcs-1, K11H12.1, prcc-1, Y48G8AL.7, Y77E11A.7, C05C10.5, H04D03.2,
F10E7.11, gpr-2, E02H9.3, abcf-1, rgr-1, rps-10, ZK637.6, Y24D9A.10, fbxc-44, F15B9.10, sdhd-1, Y38F2AR.16, 21ur-1872, rsa-1, hmg-3, fdx-2, cert-1, npp-1, M03A1.12, W08F4.3, sun-1, nasp-2, C37H5.5, srw-90, duo-1,
cyp-31A2, chk-2, R05F9.14, csr-1, C07A9.14, mpc-1, mcm-2, sna-2, rsr-1, ran-1, F54E12.2, grl-10, sas-5, atad-3, mop-25.3, tba-2, F54D11.3, ctnb-1, twk-45, F14E5.2, C38D4.10, jmjd-1.2, fust-1, spd-2, pld-1,
F55G1.6, C01G12.12, tac-1, enu-3.3, tofu-1, fbxl-2, mir-51, rsp-5, figl-1, K09H11.9, ztf-17, heri-1, rpa-2, spat-2, vamp-7, aptf-2, fic-1, Y75B8A.23, rpl-22, CD4.11, rpa-1, F55A11.10, nduf-11, lin-38, rfp-1,
szy-20, gon-14, kbp-4, Y111B2A.34, nra-4, Y17G7B.21, zyg-12, K01G5.11, mel-32, F35C11.5, T10C6.6, Y55F3AM.21, smg-1, npp-8, E02C12.16, atm-1, ahcy-1, Y39A1A.21, F10G7.9, F32H2.10, inx-22, rpl-29, 21ur-11529, Y52E8A.6, rec-8,
mcm-5, clec-88, C05H8.3, Y62F5A.14, ivph-3, M03D4.78, rpb-11, let-607, hadb-1, elmd-1, szy-4, clec-87, W04D2.14, hgrs-1, Y39B6A.t9, drr-2, W05F2.6, bmk-1, pafo-1, F07A11.9, akap-17A, K11H12.12, daz-1, mrps-21, kdin-1,
ima-1, tebp-2, fcho-1, col-63, hrde-4, perm-3, ptc-1, sls-2.4, vtip-1, plk-3, sec-31, clec-91, K03H1.7, F27D4.4, xpf-1, Y14H12B.2, cyb-3, rpn-5, dlat-2, C34C12.2, csc-1, 21ur-2871, gex-5, manf-1, dvc-1,
efl-1, Y24D9A.9, rmd-1, anmt-1, scav-3, F55A11.7, thoc-3, dnj-28, sld-2, hsp-60, dsb-2, tag-77, F01D5.14, F44E7.9, T06D8.17, F57B10.17, T08D2.6, klp-10, nduv-3, vig-1, wht-2, K01G5.10, pgl-2, T19E7.26, W05F2.3,
otpl-7, usp-4, enu-3.2, mdt-22, K01C8.2, T03F7.14, ndub-8, tsn-1, T24H10.1, his-67, pdxk-1, dld-1, asfl-1, F26G5.1, F56D1.14, C24G6.12, T06E6.1, pcs-1, glh-4, Y65B4BL.4, B0035.15, F58G11.4, F39G3.3, T23F1.8, set-4,
lst-1, fbxc-45, D1044.6, R06C1.4, unc-40, txbp-3, ZK1127.6, emb-1, rpl-35, xpo-1, 21ur-11275, Y22D7AL.10, K11H12.13, ran-5, mex-3, cct-8, oxy-5, smc-6, frg-1, mrpl-37, cup-14, nex-2, memb-2, 21ur-1545, F42H10.14,
F45F2.11, rpn-11, 21ur-3824, dnj-23, syp-5, ain-2, F26H9.5, letm-1, mex-1, D1086.3, D1007.22, C27F2.7, C17H12.33, zhp-2, gpaa-1, Y48A6B.3, T21B10.4, znf-598, T04C9.8, Y46H3C.6, sdha-2, atfs-1, ell-1, magu-1, E02C12.15,
pik-1, C28A5.2, zwl-1, clsp-1, sgt-1, gpr-1, B0250.7, tat-4, lotr-1, dnj-19, F10E7.2, T04D3.t4, smg-9, msh-2, F26F4.5, paqr-2, sec-61.G, phm-2, him-19, pigk-1, twk-5, T04C12.24, hars-1, R04F11.2, mms-19,
nduc-2, mvb-12, dpm-3, Y110A2AR.1, Y47G6A.25, nono-1, vps-4, rsp-2, mes-6, lron-10, gmps-1, mog-4, smc-4, F22B5.6, mct-5, hcp-6, T04C12.15, C28A5.1, zen-4, bub-3, mir-65, 21ur-15059, cct-3, C16A11.3, C16D9.13,
zim-1, unc-85, F35C5.1, M117.12, ntl-4, smn-1, C10G11.12, mrg-1, nol-58, E04F6.6, W03C9.9, slc-17.2, C51F7.4, F40A3.3, ZK675.7, pos-1, fbp-1, F56D1.8, ttc-7, lin-35, Y32H12A.8, did-2, D1044.1, mca-3, nasp-1,
W03F8.4, tam-1, rpl-5, mir-4934, gmn-1, gpi-1, cyn-7, mir-229, cox-6B, F59A7.8, Y75B8A.31, sphk-1, srsx-10, car-1, hpo-15, C01G6.10, syx-16, T10B11.8, T21B10.3, ify-1, gex-3, fil-1, coh-4, eas-1, F56G4.6,
F59A2.5, dut-1, gld-2, Y54G2A.18, npp-27, C16C2.9, F31F7.6, smu-1, tbcb-1, btbd-10, madf-6, dnsn-1, pot-2, mesp-1, B0336.14, C24H12.4, W10C8.8, his-48, memi-1, tag-280, famh-136, C08D8.3, nhr-86, mdf-2, mir-5593.2,
T12G3.2, K05F1.6, fog-1, ntl-2.1, phip-1, Y53H1A.2, unc-11, sqv-8, rsp-1, eif-2A, sri-5, ptpn-22, F35C11.11, F54D10.5, Y39G10AR.30, F56C9.3, 21ur-13866, C14B9.10, wago-4, vps-51, swsn-9, Y24D9A.14, pid-1, F55A11.13, ehbp-1,
F14D7.2, F43D2.2, ptps-1, B0393.10, dhp-1, smr-1, nol-6, piit-1, dhhc-11, Y54F10AR.1, W04C9.4, 21ur-9572, C18F10.7, W01G7.4, scc-3, ugt-12, gpd-4, C47E8.4, such-1, cox-5A, wve-1, T26A8.6, D2005.4, F53C11.4, F56C9.6,
rif-1.1, ari-1.4, gskl-2, swsn-2.2, set-2, supr-1, cdc-6, B0336.7, ddp-1, ZK265.10, F14H3.6, W06H8.15, F57A10.2, mtrr-1, syx-5, ubq-2, C16C10.13, F44E2.8, his-60, eri-5, F18A1.7, usp-50, C09E7.7, mei-2, Y54E2A.4,
hpo-9, cpg-3, C29H12.2, K09H11.16, B0336.16, cbd-1, 21ur-14981, 21ur-14823, saps-1, cdd-2, dcn-1, fbxc-46, xrep-4, ZK1321.4, smcr-8, lin-61, Y14H12B.1, Y23H5B.10, F36A2.9, K05C4.4, K12H6.2, F22D6.9, coa-7, pie-1, ZC434.8,
fbxc-23, alg-5, lig-4, Y54B9A.1, prom-1, trap-3, zhp-3, ubc-9, mtm-1, C24A11.13, Y23H5B.7, klp-19, bub-1, rps-15, algn-6, glh-2, cnk-1, pdhk-2, 21ur-1885, C08F8.3, ecps-2, M01E5.t1, czw-1, ndk-1, his-63,
F43G9.16, Y66D12A.16, klp-15, cul-4, Y48G10A.2, F36H1.14, gei-14, col-38, ZK973.11, tipn-1, imp-1, ints-5, F55A11.8, bath-36, mex-6, F43G6.16, lact-9, scc-2, thoc-7, cdc-25.3, aly-2, lin-54, rbm-39, T04D3.5, F54D11.4,
cyc-2.1, K01C8.11, rps-28, try-1, pcbd-1, ubc-6, smc-3, C06A5.3, C13G5.3, rps-12, C46C2.12, imb-1, isw-1, F20D12.12, spas-1, rsp-6, Y61A9LA.10, F12A10.9, pph-4.1, smc-5, C56G7.4, otub-3, rpl-3, mask-1, scm-1,
mir-40, spsp-1, Y53G8B.t9, hmg-4, ubl-5, rpl-18A, T07D3.12, asb-1, icln-1, T26G10.1, F57A8.9, cyp-31A3, vkmt-1, T04C9.11, aco-2, T24H10.4, F22D6.8, hrpu-2, tag-281, knl-3, Y23H5A.2, T11G6.2, alg-2, rnr-2, dkf-2,
men-1, npp-9, zip-4, lin-9, T03F7.8, rpa-4, T22D1.5, dnj-13, cpg-8, era-1, cye-1, alh-6, Y71H2AM.20, 21ur-12756, eel-1, ani-2, 21ur-13751, rsd-2, Y39B6A.t10, Y74C9A.6, gpd-1, gpap-1, clu-1, cyn-1, fbxb-85,
syp-6, mir-66, ntl-11, pabp-2, WBGene00195249, puf-3, F26F2.7, cox-5B, perm-1, tbcd-1, 21ur-1524, F54H12.9, swsn-6, idh-1, C05H8.4, hat-1, klc-1, vha-18, C06A5.12, oef-1, 21ur-13301, ttr-53, C36A4.4, Y51H7C.3, gld-1,
linc-44, C45G9.2, R02F2.7, hsf-2, dnj-1, K07C10.2, F36A2.7, sqv-4, F28D1.13, C16D9.11, Y37E3.29, Y71H2AM.11, Y53F4B.9, egg-5, Y41E3.459, hex-3, set-21, plk-2, rsa-2, mir-64, M28.13, C01G8.1, W03B1.5, F46H5.3, F58G1.11,
clr-1, lsy-22, ska-3, gld-3, ubq-1, F13A7.14, R05H5.3, C56C10.15, set-16, C48B4.11, H05C05.4, hmgs-1, T24D1.3, F52C9.10, C26D10.4, adss-1, linc-92, Y34D9A.3, npp-15, F25F2.1, lrg-1, F07C6.4, C17E7.12, C50E3.12, mom-2,
unc-33, pde-12, athp-1, C03C10.7, srh-8, syp-2, plin-1, garr-1, T22D1.8, F32A11.5, oma-1, Y6D1A.1, ppm-2, Y54E10BR.2, nssp-71, mtss-1, puf-6, B0334.12, psr-1, rde-2, fzy-1, Y25C1A.8, par-5, 21ur-12364, his-59,
F55A11.11, ttm-1, pfd-6, ham-3
